GOBP_TRANS_4_HYDROXY_L_PROLINE_CATABOLIC_PROCESS
Homo sapiens, MSigDB 2026.2.Hs, GO biological process

trans-4-hydroxy-L-proline catabolic process

Exact source: GO:0019470

Members (5):
ALDH4A1, GOT2, HOGA1, PRODH, PRODH2
